Gene list: heparan sulfate proteoglycan biosynthetic process (GO:0015012)
Species: Caenorhabditis elegans
Database: WormEnrichr library GO Biological Process GeneRIF
Set type: genes linked to the term through PubMed papers that mention both

Genes (16):
- chst-1 (Carbohydrate sulfotransferase chst-1)
- crt-1 (Calreticulin)
- eel-1 (HECT-type E3 ubiquitin transferase)
- egl-15 (Myoblast growth factor receptor egl-15;receptor protein-tyrosine kinase)
- epi-1 (Laminin-like protein epi-1)
- hse-5 (D-glucuronyl C5-epimerase)
- hst-2 (Heparan sulfate 2-O-sulfotransferase hst-2)
- kal-1 (WAP-type 'four-disulfide core)
- lon-2 (LONg)
- mir-79 (ncRNA)
- pyr-1 (Glutamine-dependent carbamoyl-phosphate synthase)
- rab-11.1 (Ras-related protein rab-11.1)
- sdn-1 (Syndecan;putative syndecan)
- unc-5 (Netrin receptor unc-5)
- unc-52 (Basement membrane proteoglycan;Basement membrane-specific heparan sulfate proteoglycan core protein;Ig-like domain-containing protein)
- unc-6 (Netrin unc-6)
